Organism: Rattus norvegicus
Source: Gene Ontology annotations
Aspect: biological process
Evidence codes: IDA direct assay; ISO sequence orthology

Genes annotated directly (5):
- Adnp (activity-dependent neuroprotector homeobox): involved in, IDA PMID:11438390
- Chrna7 (cholinergic receptor nicotinic alpha 7 subunit): involved in, ISO
- Chrna9 (cholinergic receptor nicotinic alpha 9 subunit): involved in, ISO
- Ptger2 (prostaglandin E receptor 2): involved in, IDA PMID:27973680
- Selenos (selenoprotein S): involved in, ISO

Further genes annotated to more specific terms (93):
AABR07054614.1, Acp5, Acvr2a, Agt, Agxt2, Aif1, Akt1, Akt2, Aox1, Apoe, App, Arg2, Asl, Ass1, Atp2b4, Cav1, Cd36, Cd36l1, Cd47, Clec7a, Clu, Cpeb1, Crp, Cx3cr1, Ddah1,
Dnm2, Dynll1, Epor, Esr1, Gimap5, Gla, Hrh1, Hsp90aa1, Icam1, Ifng, Igf1, Il10, Il1b, Il4, Il6, Insr, Itgb2, Jak1, Jak2, Jak3, Khsrp, Klf2, Klf4, Klrk1, LOC134486712,
Mir181a-1, Mir181a2, Mir181b1, Mir181b2, Mir199a2, Mir29b-3, Mir29b1, Mir29b2, Mir92a1, Mir92a2, Mir99b, Mtor, Nfatc3, Nos1ap, Nosip, Npy, Oprm1, Pik3cb, Prl, Ptgis, Ptgs2, Ptk2b, Ptx3, Rac1, Rgn,
Rock2, Sigmar1, Sirpa, Smad3, Smpd3, Sod2, Stat1, Stat4, Ticam1, Tlr2, Tlr4, Tlr5, Tlr6, Tnf, Trpv1, Tspo, Wdr35, Zc3h12a

GO term: regulation of nitric oxide metabolic process
Any process that modulates the frequency, rate or extent of the chemical reactions and pathways involving nitric oxide, nitrogen monoxide (NO), a colorless gas only slightly soluble in water.
Identifier: GO:0080164
Parent terms: is a regulation of metabolic process
Regulates: regulates nitric oxide metabolic process
Child terms with annotated genes: regulation of nitric oxide biosynthetic process (93)
